BATF (basic leucine zipper ATF-like transcription factor) (part 2 of 4)
Homo sapiens, GTRD 20.06

Method: at least one ChIP-seq meta-cluster of the factor in the promoter, -1000 to +100 bp from the transcription start site

Bound genes, continued:
HNRNPD, RRAGC, DAPK1, ATP6V0CP3, KRT85, DPP9, ENSG00000260905, HCG20, TG, BCL2L1, CHMP7, CENPU, PSMB4, ACAD9, ENSG00000265818, TYW1, JPX, ANKRD46, ENSG00000255045, CCRL2, ZKSCAN4, RNU6-163P, RNF216, ENSG00000229498, MED15,
LOC124903031, RN7SL832P, MCM5, DUSP10, TSEN2, EHBP1L1, AC005288.1, PACSIN1, PPIF, SLCO3A1, RBM8A, GSTM4, AP1G2, LINC02920, HTR1D, KRTAP6-1, PPP1R9B, NASP, SLC35E4, HIVEP3, DRC2, RGS18, ENSG00000183308, MICA, FST,
ENSG00000259874, AC016526.4, TMEM41B, ATP2C1, PGS1, TFAM, TNNT2, RFK, AC114956.3, ADAMTS13, SNAPC5, GRPR, PARP12, SMARCAL1, UBE2E2-DT, ENSG00000251001, ACSF3, TNFSF15, PITPNA, HOMER1, RNA5SP294, ENSG00000257065, CDC42EP3, MAFF, AC137590.2,
DAXX, NOA1, CLIC1, EPS15, GPT2, TPM1, CDK12, AC007991.2, ENSG00000227508, FLCN, NUDT13, TRAF3IP2-AS1, DUS2, MLF2, DIP2C, ZNF875, MPV17, RC3H2, CPNE5, DNTTIP1, ENSG00000271192, RNU5B-4P, ENSG00000263370, RNU6-826P, CISD2,
MAPK1IP1L, AL591222.1, GCLC, AC110769.2, SIPA1, TNKS, AL357033.3, STARD13, ALOX12B, MYO18A, ENSG00000258957, ENSG00000231909, QPCTL, CSHL1, H2AC6, SNHG25, ENSG00000262097, USP22, FKBP15, PIK3CG, HSPBAP1, ZNF518A, ENSG00000238063, MIR6509, CTLA4,
ULK4, LIN28B-AS1, SNHG17, GINM1, SYT9-AS1, GFPT1, DGKI, ENSG00000236153, MREG, TRAJ12, ZNF513, DPH7, MIR7974, ENSG00000269921, PDE7A, PDIA3, WSB2, RFX3, ENSG00000254979, ADPRHL1, DDAH2, TMEM123, PFKL, DNHD1, SLF2,
COPS4, LZTFL1, CMAHP, HIST1H3B, PCCB, LINC00861, COMMD9, ENSG00000231703, LOC124904411, ITPR2, WTAP, CXXC4, WDR55, UBE2D2, ARPC1B, SPIN3, CALCRL, FGF14-IT1, RTKN, TBC1D32, CRABP2, RBPJ, CYRIA, TOX-DT, PRSS30P,
MIR5194, MCPH1, NTRAS, ENSG00000274836, ENSG00000278962, CENPP, DOCK2, ENSG00000233529, NCBP2, ENSG00000256393, TBK1, CCNC, ENSG00000255234, AC108463.2, THOC1, MICU1, YIPF3, RNU5F-1, DHX40, UBC, AGPAT5, CBX4, AC012313.9, MCOLN2, SPACA3,
ENSG00000259088, PRPF39, U2SURP, B4GAT1-DT, ASXL1, CC2D1A, AFG2A, HBP1, CAMTA2, ENSG00000238018, VPS37D, ENTR1, GRAMD1A, NAPSB, ENSG00000236008, ZNF800, NUP214, STRADB, LSM14A, CIAO2B, GCHFR, AC231533.1, ZNF239, RPL22L1, PRR5L,
Z83851.2, COX7CP3, SIDT2, IQCH-AS1, TMC8, VEZF1, TMEM126A, LYPLAL1, XKR9, PXN-AS1, ENSG00000261604, ZNF101, NGFR, MBTD1, NOC3L, LOC124905134, ENSG00000105793, EXOSC5, ENSG00000247570, ENSG00000272384, TTC33, CRAT, MTMR9, Y_RNA, ANKRD49,
MIS12, PPP2R2D, TEMN3-AS1, HEXD, AIPL1, ADGRG5, LOC101927588, CNGA1, EMC1-AS1, ZNF770, FLYWCH1, VLDLR, RAD52, PHF11, TBC1D22A, POLG, PLXNB3, PTGES3, TLL2, UXS1, POLR3E, RN7SL774P, ARSB, GCN1, DIS3L2,
VWA7, TGM5, MTURN, AL442067.1, ENSG00000269476, PICART1, ENSG00000255104, ENSG00000260927, SLC35A5, RCAN1, MYCBP2, TTLL12, MIR4270, ENSG00000234142, APPL1, SSU72, LINC00635, EPB41L4B, CCDC121, SP110, AATBC, SMCO4, ARHGEF2-AS2, AL132801.1, IER3IP1,
WDR41, MROH5, ENSG00000253320, MIR6888, RPL17-C18orf32, BBX, IGLV3-32, CHPF2, MISP3, GAREM2, PTPRC, ENTPD5, ENSG00000277782, SCAF8, SLC38A10, ENSG00000267174, IFT52, KIF21A, PPFIBP2, AC005332.4, CIROZ, MCM3AP, MTX2, RETREG2, AMD1,
MPP7, CDC42SE1, HNRNPAB, DGKQ, NEURL3, SH3PXD2A-AS1, IDO1, STRIP1, LZTS2, ENSG00000237945, LINC00184, SH3GLB1, ITGAX, RPS2P6, ENSG00000270604, ENSG00000226652, YIPF1, SEM1, ENSG00000280449, MRPS31P5, RPS20P29, MIR4470, CDK3, UBR3, INO80B,
CREB3L1, ENSG00000244513, ENSG00000260213, ENSG00000257155, ENSG00000278217, TIMM23B, UTRN, INO80D, LOC101929538, ENSG00000224129, ENSG00000267280, LNCATV, CDKN2C, ENSG00000244283, KCTD5, ENSG00000236172, LOC730668, ENSG00000202249, RUSC1, RPL31P29, STX18-AS1, SNX12, GPR141, PTOV1-AS1, AC100793.2,
ENSG00000244619, TAF1D, SCAF11, CCNT2, C4orf36, NANS, RANBP6, HOXA1, LINC02458, ENSG00000272869, SS18L2, ENSG00000258373, SLC7A6, ENSG00000257808, RIPOR2, NAA16, SLC37A2, IMPA1, PEX2, NUMA1, RAB33A, ASAP1, RNU4ATAC, AC005537.1, ENSG00000278026,
ZC3H11A, ECHDC2, CFAP20DC, POLR2E, IL4I1, ZNF668, VWA8-AS1, PIGO, CCDC157, DDX3X, GALNT7, CLDN1, MOB3A, MAP1LC3B, LCDR, PTMA, PIP5K1A, DDX5, H4C4, LAMB3, CCDC177, TSPAN12, IBTK, CORO7-PAM16, SULT2B1,
MGP, CRELD1, MEGF10, PLEKHG1, ZSWIM7, ENSG00000270620, BUB1, CDK11A, ENSG00000277469, CYP2R1, PRDX1, PAFAH2, ENSG00000122043, FANCL, AC073842.2, ANKRD12, AAR2, ZNF621, RNA5SP445, TRIP13, CATSPER1, P2RX4, ZBTB45, CFAP57, MRPS2,
MRM2, CTSA, ENSG00000236894, XYLT1, MDH2, SLC9A5, TNPO1, MS4A6A, AC106874.1, ZNF443, AXDND1, ACP2, ASGR1, LRRTM2, MELTF, ZKSCAN1, AL513314.1, MRPL30, NDUFA6, ENSG00000256377, SIN3B, ENSG00000231544, EFHB, PLXNC1-AS1, ENSG00000276784,
SCRG1, FBXO43, JMJD6, STAT2, MRPS18C, MIR762HG, RBM39, MRPL15, PCBP2, GALM, ENSG00000279584, LSP1, ILF3-DT, SYN1, CCDC77, AC008443.4, ATF5, INO80C, XPNPEP1, LINC03189, FLJ30679, CTPS1, LPCAT1, CEP120, RGS14,
NCOR2, AL731577.2, ZBTB21, AC023300.1, ABCB11, ENSG00000230212, USP35, AC108673.3, ENSG00000225979, CDHR3, IL17RB, RNF185, POLE2, MRRF, AC099681.3, CRX, RPS15, PHB2, SNHG5, GOLGA8A, ENSG00000260156, HCG22, CDC123, DDX59, KIF1B,
SFMBT2, GDA, PLD3, SEPTIN9-DT, RNU5D-1, CARS1, KLF7, ENSG00000230140, GM2A, ENSG00000267179, AC022509.4, KLHDC8A, NLRX1, ETFBKMT, ARL6IP5, ABITRAM, BAIAP2, PYCR1, MIR142HG, LOC101927702, OR2V2, SLC2A9, ENSG00000234062, ANKRD54, IRGM,
ENSG00000279620, BNIP3P23, ADAMTS17, ENSG00000278896, ZDHHC5, ANP32AP1, ENSG00000267121, LINC01962, BAX, ENSG00000234663, SMPD4, NINJ1, MAP4K5, STK3, RDH10-AS1, RIOX2, ENSG00000250910, AL133268.3, ZNF451, CDT1, CARD8, ENSG00000267500, COMTD1, NUP188, FMNL1,
RTN4R, SEPTIN11, ZNF341, COP1, IBA57-DT, ENSG00000229291, PCNA, CALM2, ENSG00000248278, GRK4, NADK, ADHFE1, AC073050.1, MRPS27, MTIF3, MAGOH, DAGLA, VPS13D, TTC22, IQCB1, LNPEP, AKAP19, EXOSC8, AP5S1, NRL,
MCM10, EID2B, AL353708.3, AC024267.3, CREB3, ELP5, SYNPO2, CPSF3, ENSG00000267001, COMMD3, ARHGAP45, ENSG00000275613, SOS2, MACF1, TBILA, HBEGF, EMC3, IL1A, TBC1D25, SASS6, PRKCSH, EARS2, HPS6, PDAP1, EIF5,
ENSG00000248538, LPIN3, LGALS8, SH2D6, DNAJC27, PLPPR4, XPNPEP2, ENSG00000253049, ENSG00000279356, SIGMAR1, ENSG00000226441, TICAM1, MDP1, RPP25L, MED11, NDUFAF7, NSRP1, SMG9, CCNJL, DIMT1P1, TYK2, ENSG00000167807, FAM174A, LILRA1, FAM3C,
HIVEP1, EDC4, IL18BP, ENSG00000267764, ENSG00000256385, LETMD1, EEFSEC, KAT2B, SAMM50, EGLN2, EIF2AK4, RHOT2, EIF2B1, BUD23, MIR6077, PTK2, SIRT4, EP300, RGS5, SPTAN1, UIMC1, SVIP, POLR1F, MANEA, RNU1-155P,
RBM42, PNRC2, ZNF597, SAP30, IL3RA, AC008149.1, SNX27, AC016831.1, FER, DMKN, ENSG00000254732, SRFBP1, XPOT, CFAP221, SIRT6, HEMK1, PGAM1, RALGPS1, RNF7, CDAN1, ENSG00000272259, ENSG00000234036, GAR1-DT, B2M, C5AR1,
IGHV7-27, PAFAH1B3, ZMAT1, VIM, F13A1, ZC3HC1, ST13, STAT3, GSTCD, DSN1, DIXDC1, ENSG00000273654, BRD9P1, PDLIM1, ZNF432, AC023906.3, SHLD3, MAN2C1, AQR, FCRLA, COX6A1, NOL4, ENSG00000279086, SLC35F5, NUDT8,
SLFN12L, AL139807.1, CCDC85A, ASB8, TIAL1, CLGN, UQCRH, C15orf61, RUFY1, PSMB7, ZNF500, ABRAXAS2, AP002856.3, GHRHR, ATG12, ENSG00000270775, LMO1, RXYLT1, C11orf24, ELK4, OTUB1, KIF20B, PSENEN, COX6CP5, GNE,
SMG1P3, EFCAB14, AC090572.3, TLR1, ZC3H7B, CMTM3, ENSG00000261002, H4C5, PEX6, NOL11, SRRD, UROS, CALB2, FRG1HP, LINC02324, AC068196.1, MIPEP, ATF1, DEPDC1B, FAM149B1, SLCO2B1, RNF187, NME7, KBTBD8, METAP1D,
SEC14L1, POLR2L, AKAP1, LYRM4, TGFB1, ENSG00000228144, CCT6A, AC099524.1, MEAK7, UBE2R2, NHLRC1, TRAPPC6B, AC126696.1, ENSG00000272921, HIC1, SNORA13, MLKL, ENSG00000255992, VSIG1, ENSG00000235910, AC016737.2, ASH2L, CYP19A1, LAMA3, ENSG00000267265,
ZNF786, MIR3926-2, RN7SL68P, GALNT18-AS1, MINDY2, PITPNC1, YWHAB, PTGES2, KANSL3, SNAP29, LIPH, AC087289.2, ZEB2, PABIR3, RPAIN, RBBP7, DIS3L, EGLN3, DDX6, AC009686.1, NAMPT, INTS14, ENSG00000255054, CFAP298-TCP10L, C11orf98,
ENSG00000141858, AL157400.5, RNU6-927P, FO704657.1, RAB37, SLC9A8, G3BP1, SLFN11, PRRC2C, ZNHIT1, ZNF233, ENSG00000280022, ZNF56P, EHF, H2AC17, RHOBTB2-AS1, C8orf33, ENSG00000258539, CLEC2B, LAIR1, H4C8, ENSG00000226840, CACUL1, S100A7A, SCARNA3,
PRMT2IP, MIR548AC, ENSG00000004866, SGTA, ZCCHC9, LOC124901521, SRSF6, TNFRSF11A, DTWD2, RPL36AL, MED8, ABCF1, DGKH, LYRM1, SOD1, TRMU, TEX48, ZNF419, NECTIN2, CEP170, LIMS1, SPINT2, SNHG4, SYCP2L, TDRD3,
CD163L1, CDK16, FCGR2A, PBLD, TTYH3, UBAP1, KRABD3, APIP, PLEKHA8P1, GLYR1, NEK11, CDCA7L, SYNRG, GATA3, DYRK4, DCDC1, AP002478.2, TRIM41, ENSG00000176912, SEMA3C, MIR8074, NEK2-DT, UBE2O, GNG7, HNF4A-AS1,
AC012506.3, MTMR14, CFL1, TRIM22, EVA1A-AS, RBM45, H3C11, TSGA10, MRPS31P1, CHAC1, HMSD, TMA16, SNRPB, ATP13A4, ENSG00000264845, CTSH, CEBPB-AS1, SP7, IER2, DAP3, REPIN1, CCNB1IP1, ZPBP, C17orf75, LINC01511,
LOC105369728, CEP104, DDX11L10, CRTAP, KIF17, FERMT2, GTF2H1, ENSG00000260669, CARF, ENSG00000263934, HS1BP3, SNORA17B, MYO5B, ZRANB3, DDX55, ENSG00000283143, ENSG00000271099, TPCN2, HAUS8, CIAO3, ADCK5, ENSG00000270896, TRIM26, ENSG00000233730, PLEKHB2,
GSTM1, ENSG00000226045, KMT2C, COMMD10, DIRC3, CUX1, SULF2, RABEP2, GNA13, IPO4, SNORD12C, MIR759, UQCR11, STAP1, ENSG00000267299, LINC01635, GSN, SRI, SLC25A45, IWS1, MRPL52, DDX60L, AQP6, AF001550.1, SCFD1,
RAD23B, MELTF-AS1, CCL27, BIN1, RNU6-1013P, LOC100422287, NDUFV1, PHLDB2, CHMP1B, B3GNT7, MLLT10P2, PPP3R1, PSMC3IP, DDX11L2, TRIM51JP, H1-3, PTK7, PRAME, PTPA, ENSG00000224565, COX10, ARG2, ZBTB35, RHBDD3, SAR1A,
ENSG00000279306, NFE2L1, TMEM106A, FAM131B-AS2, ABHD14A, RNU6ATAC32P, LMBRD1, TTC9-DT, LINC00886, CALM1, LOC100652758, PPP4R3A, LINC01960, LOC124902860, ASPSCR1, SNX18, AC142472.1, RPN2, IPO9, ST3GAL5, ALCAM, EFNA5, DNPH1, MIR4796, ENSG00000270269,
WDR90, AC104791.1, MIR7-3HG, ENSG00000249249, NR4A3, MRPS31, TMEM229B, LINC01152, GALNT11, RNMT, LINC00574, PRPF31, KNSTRN, RAVER1, BIRC7, TSPAN31, TPM3, ENSG00000262099, SARAF, KRR1, ARGLU1, RABGEF1, LINC02980, ENSG00000270753, ENSG00000259288,
MRPL45, SCYL3, TUBA1C, ABHD12, RUFY2, H2AC25, SLC26A4, PASK, IL6ST, SLC22A11, PRMT1, ENSG00000235035, AKT2, GORASP1, ZNF213, TMOD1, NFATC2IP, ANO9, ENSG00000223473, LOC124906892, CASP10, LRP2BP, ZNF830, LINC02292, MAP3K5,
CCNL1, RTEL1, SLC16A6, PTPN12, INTS12, AKAP7, MAST1, KIF5B, GABARAPL1, SORL1, PITPNB, MINPP1, CNTN1, ZCCHC4, SNHG7, ZNF584, RCCD1, STK35, GSTO2, NMRAL1, NAT14, PEX1, ENSG00000168852, ATP1A1, HIF1A,
LEMD2, AC130371.1, RNF141, AL645608.8, CCND1, BLCAP, CIZ1, ALG3, EPN1, IL23A, MAP3K13, TUBGCP3, SRSF3, ENTPD1-AS1, RAB13, AC073314.1, LINC01490, TYW2, TEFM, MIA2-AS1, LINC02372, DNAJB12, LINC01275, ENSG00000158169, ACD,
LGR6, PTPRF, TSACC, TMEM65, C1D, GALNT4, ENSG00000235513, SF3A2, NDOR1, ZNF276, ATG10, CIDEB, PINLYP, RN7SL220P, ELP3, SEMA7A, EMC10, ENSG00000279063, COX8A, AC015795.1, SLC16A14, DIS3, SYT7, WSB1, ENSG00000279696,
ZNF100, XRN2, AFMID, ENSG00000220541, LITATS1, KCTD18, IDE, ENSG00000283623, NT5DC3, ADA2, IL18R1, AC006460.1, RBM3, GGNBP2, RBM48, ZBED5-AS1, NFKB2, GLOD4, EPB41L5, AL049597.2, TP53, DIPK2A, PTDSS1, SOD2, FADS1,
ENSG00000213016, NLN, USP54, FN1, ZNF280C, AC084018.2, ENSG00000218018, SFPQ, HCST, TCTN3, MRPL39, CATSPERG, LOXL2, CENPT, DDX24, TNS2, RMI2, AC016907.2, FDX2, CEBPE, SLC25A23, ENSG00000263237, GON4L, METTL18, ICAM1,
SLC25A4, AL365295.1, CILP, CPLANE2, FBRS, RAD51, RBM10, LINC01409, CAP1, ENSG00000261423, DUSP23, FMNL3, ARMH1, VPS13C, AC008894.1, RPS11, HAGH, HOOK1, BACC1, FFAR3, U47924.2, TXNL1, ENSG00000238166, LOC124900375, AC012368.1,
NAGK, TNS4, DCUN1D4, GGCTP1, TEX14, MAST2, AL354707.1, LOC101929566, ZNF605, ENSG00000280367, BIVM, LOC105370764, TMEM183BP, PSMA3, ANXA3, TWSG1, TMEM209, RNU1-108P, ENSG00000272524, ENSG00000283138, ZBTB24, SERINC4, PDXDC2P, EP400P1, TMEM132A,
PARVB, WBP1LP1, TSTD1, SMAD3, RNU6-63P, GAR1, ZNF783, NUDT18, SUDS3, RAN, CD72, DAP-DT, MRPL4, CYB561D2, ZXDC, RNU6-1231P, CREB3L2, ENSG00000255539, TMPPE, ZBTB33, NSMCE1, ENSG00000232175, SMG7, TNFRSF10B-AS1, COPZ2,
ENSG00000272645, MIR4525, MIR6774, DYNLT2, MIR6508, PRCD, TIMM17B, UBAP2, NKAP, ENSG00000271086, USP28, TRAF2, OPALIN, CRACD, GNL1, ARPP19, GFM2, ARMC12, BTBD19, EHHADH-AS1, CBX3, LEMD1, UNC5C, C3orf86P, COX18,
ENSG00000266397, ACTN4, ENTPD3-AS1, SYNM, RNU4-70P, GDPGP1, TMPRSS6, S100Z, CFAP77, DCAKD, ENSG00000235021, SGMS2, LDC1P, ZMYND19, PLS1, COIL, HBS1L, UBOX5, LSM5, AC125613.1, LCT-AS1, TASL, TAF1A-AS1, RRP12, UBE3A,
EFNA3, LUC7L, TNS2-AS1, PRSS27, DCAF8-DT, DHX35, ABCA3, SAFB2, SLC9B1, ZFAND4, AC106028.2, NUDT1, ENSG00000261884, MACC1-OT1, CMTR2, GEMIN5, RMND5A, ENSG00000238164, ADK, TEF, ZNF767P, ENSG00000260861, C11orf71, TMEM266-AS1, SIAH1,
LAMTOR2, PCED1A, ENSG00000196295, APOM, CDK4, YPEL5, LAMTOR5-AS1, SUGT1, ZBTB37, MAFB, ENSG00000255921, RNLS, SMC1A, FASTKD2, AC007950.2, GTF2B, ENSG00000258691, UBE2A, MRPL10, TVP23A, AC044849.1, SWT1, AL358933.1, MARCHF2, PNMA8C,
ENSG00000254536, RNF139-DT, ENSG00000177418, MDN1, FOXP1, RCE1, AK6, HNRNPUL1, CEBPA-DT, KDSR-DT, SEPTIN7P13, TBX10, ARHGEF9, USP32, TZMP1, RMDN1, BOD1L1, CIMIP5, SLC66A3, CNTN3, HDAC11, GNPDA1, ASTE1, TMEM129, ENSG00000264148,
CFAP20, LAMA2, SLC2A5, LINC00339, PPP1R12B, WRAP73, CA13, PSMD5, RND1, ZNF343, GPR146, ENSG00000278861, AGPAT3, STYK1, TWSG1-DT, PELP1, MRTFA-AS1, TOMM7, ABI1, ITGB2, ORC2, MIR5700, ENSG00000271361, TSPEAR-AS1, NUDCD3,
P3H4, AL732292.2, CAPN7, ENSG00000204685, THAP10, AC091564.6, CSTF3, ENSG00000245330, RNU12, RERE, HEBP2, ENSG00000270761, ADRA1B, RAB3D, RNU6-611P, PSMC2, ENSG00000251151, ENSG00000252211, AC138057.1, POLI, CDADC1, USP38-DT, PDE6B, NISCH, NGDN,
EYA3, RNY4, DDX19A-DT, TRAV8-3, FCAMR, SCIMP, CNOT10, SCO2, ZFAND3, AC108136.1, ENSG00000270917, ZKSCAN2, SEMA4D, ENSG00000272273, BECN1, SCARA5, RNU1-1, LYLDT1, LDAH, WDR87, SKA1, C1GALT1C1, TLN2, B3GAT3, TSPAN3,
TSSC4, HMGA1, RWDD3, ENSG00000280365, NDRG4, ENSG00000253335, ARF4, EIF5B, LINC02112, MIR3124, AL356414.1, LINC02709, ARMC1, GRK3, CLK1, NOM1, LYN, CCDC80, PSMA7, PITPNM1, SLC9A7, ADPRH, RPS26, NR1I2, CCL17,
ASAH1, CYP51A1-AS1, EPC1, REST, ZSCAN9, UBTD1, TCEA1, AC079171.1, POLR3A, PSMD7-DT, LOC100128770, TBC1D23, TK1, ENSG00000133961, FGF8, KRTAP5-14P, SLC41A2, ENSG00000275033, SSNA1, NABP1, C12orf60, MAP3K2-DT, SNORD3J, RF02164, PAXIP1,
Z98752.4, TJAP1, AC011257.1, IRF2-DT, RNU6-1309P, CYP1B1-AS1, WFDC3, COX17, NVL, ZNF790, PRPSAP2, RSRC1, UBQLN1-AS1, MIR506, ENSG00000245910, QTGAL, ENSG00000245261, MNT, AC007610.2, SFT2D3, NECAP2, PSMB3, EPM2A-DT, GEMIN7, YAE1,
PXN, MYO15B, KCNIP2-AS1, ENSG00000259522, PDHX, C12orf43, RNF32, UBFD1, DNAJC8, CRTC3, RPL37A, NUP50, ENSG00000229097, DDX10, PEX10, DNAAF5, KDM5A, DPP8, NAB2, DENND10, ENSG00000234999, SHOC1, MIR4482, NAA15, FAH,
AC123595.2, GNL3, RTRAF, ITGB2-AS1, NUBPL, SLC12A8, ELOVL7, SMARCC2, BUD13-DT, EIF3G, FAM81A, DPF1, CFAP58-DT, RPS9, JMY, ATP6V1B1-AS1, FERMT3, SHKBP1, RN7SKP222, ENSG00000273184, RPL7P50, AP001172.1, ACOXL-AS1, SGPP2, AL357514.1,
CFAP418, AL136982.7, VPS53, COXFA4L3, PIK3C3, THADA, IL1R1, GLRX5, WASHC2C, PDE6D, MCM2, PSMD3, MATR3, ZSWIM6, ENSG00000259279, ENSG00000255073, ARL8A, STK38L, ZCRB1, NDUFS1, PGAM5, ZNF207, RPS2P31, RRP15, GPR55,
AL109914.1, SMARCAD1-DT, ZNF627, NEMF, TLNRD1, TXNDC15, VAV1, PNPT1, SEC31A, ZC3H13, AC010761.6, SORL1-AS1, RPL17P38, ROM1, RNU7-111P, NCAPG2, LAMP1, DNAJC30, IL21R, RN7SL820P, ELL, CCDC127, HDAC7, PGK1, ENSG00000245552,
IST1, AIRIM, NFATC1, C1QBP, TRMT6, ENSG00000233806, LRRTM3, ANKRD33B, POP7, FGF7, CLDN16, ENSG00000279708, IGKV6D-41, RN7SKP92, ENSG00000259712, EXPH5, PSMG4, HESX1, CCR5, AC010319.5, CEACAM21, THSD4, TMEM186, EIF3H, PIK3R3,
GPR162, SELENOM, NOL9, PTP4A2, MAN2A2, ENSG00000249572, RNU7-13P, TXNDC11, ENSG00000197943, AL133396.2, ABCA6, LPP-AS2, DCTN4, SSUH2, CR936218.1, ENSG00000259060, ENSG00000227623, TIFA, TTC21A, DLAT, AL355300.1, ENSG00000253882, MRPS21, MIR5000, PIGB,
ENSG00000275674, SLC36A4, ENSG00000267422, ZNF18, RGS20, AC109347.2, ENSG00000274075, GLRA1, AL627171.1, LOC107984948, TBCD, DBF4B, HOMER3, CUEDC2, TMEM100, TMSB15B, ZNF652-AS1, RN7SL121P, ADAMDEC1, LOC124900285, AGPAT4, BEST2, ELOA-AS1, GGT7, BCL7C,
ABCD3, BTRC, ENSG00000232117, HLA-G, RBBP8, RNU6-1158P, LRRFIP2, ZNF569, ZEB1, LINC03050, AC233992.3, RPL7AP60, TRMT5, BTG3-AS1, UNC45A, ORAI2, GALE, GK5, MPPE1, AREL1, ENSG00000251131, PORCN, NCKIPSD, CPB2-AS1, PPIL3,
ENOSF1, CCDC88C, AZIN1, MUS81, MSRA, TSPAN17, SNRPA1, EEF1B2, R3HDM1, RNGTT, SH3BGR, SF3A3, ZZZ3, MAP3K7CL, TBC1D8, NDUFAB1, DDIAS, LATS2, PLA2G4D, FZD4, AK4, LINC00426, ENSG00000231533, CSK, CENPE,
ENSG00000250634, FRG1-DT, MIR4638, TMEM170A, LOC105370103, ENSG00000258881, H1-10, MASP1, HYI, SNRNP27, STK4, RCBTB2, VPS4B, TARS1, ENSG00000260828, Vault-3, TRBV14, APOO, UBE2Q2P1, KIAA1549, AL161638.2, AC068418.1, STK40, BICRA, PECR,
ERBIN, AC103591.3, ETNK1, ATP8B1-AS1, RTBDN, ENSG00000261823, NAT1, WDFY1, HNRNPA1P49, MRPL58, RASD1, CLEC17A, ZC3H12C, C2orf92, NLE1, IFTAP, HPS5, AC005972.3, STOML2, GAS2, AC002480.1, ANAPC2, CA2, PRNP, AGBL3,
PRKAB1, CD79A, ENSG00000213904, RNVU1-31, PDIA5, RLF, AC009120.2, ZNHIT3, EAPP, LINC01317, SPATA12, RING1, ENSG00000268061, HOXC5, GGA1, RPL23AP79, MRPS6, NDUFA2, UBA1, NPPC, HVCN1, ERCC6L2-AS1, DCXR-DT, MTHFD1L, GNG5,
CELF1, TMSB4X, PRR14L, IFNGR1, SACK1D, ACBD5, AC007639.1, ZNF319, AC025437.4, ENSG00000242337, MIR548H2, ENSG00000283635, FRMD6, TMEM205, DGAT2, CD300LG, BBOF1, PAH, MYL4, ANP32A, RNA5SP493, FRMD4A, EIF2S3, ALKBH3, WDR25,
SUPT6H, ZSCAN23, TAGAP, MIMS1, PPM1F, WDR82, HCG27, KCTD2, MCTS2, EPC2, PTAR1, AC051619.8, AC083900.1, HUWE1, VPS35L, CBLN2, ENSG00000258082, TMEM187, CASKIN2, WASF2, VARS1, TANGO2, PLXNC1, CMAS, ENSG00000232022,
GBP4, AL009181.1, ATP7A, DDX41, ATN1, ADAMTSL5, WIPI1, CCL3-AS1, RIN1, TTBK1, AC133961.1, SCYL1, ENSG00000258404, SOCS1, ENSG00000226747, RP9P, ENSG00000214533, HMGB2, ENSG00000255790, TENT4A, KIR3DX1, CENPN, LSR, MPLKIP, PWWP3A,
HOXB-AS1, OSTN-AS1, ERF, CAPN10, REL, ENSG00000260209, HNRNPC, ANP32B, TTC9, CALCB, CIB1, TAF6L, SERBP1, ENSG00000262001, EIPR1, COPA, WEE2-AS1, TBC1D19, ZNF185, Z98749.1, STX3, ARL2BPP10, RPL26L1-AS1, GCLM, ZBTB40,
AC092839.2, ENSG00000271711, DEF6, CNTRL, MEIS2, CLK3, AARSD1, MED12, PFDN4, PRMT3, MORC2, A2M, CXCL12, STAMBP, RNU6-563P, TFR2, APOL1, CSTF3-DT, PIP4K2C, ENSG00000272446, WDR7, AC100830.2, CDC25C, LSM10, LIG4,
PARP3, H4C16, MSC, ANKRD19P, HSD17B6, RB1CC1, MATN2, RNASE4, POMT2, COX10-DT, MDS2, ENSG00000223768, ENSG00000230832, KIFAP3, PPFIA3, THAP11, ZNF460, RNF122, AC112220.2, LAPTM4B, RSF1, HSD17B12, OSBP, TDP1, CWC25,
ENSG00000248578, TRIM13, CARMIL2, CLN8-AS1, OXR1, TIGD6, ZBED4, CCDC9, TH2LCRR, ENSG00000256950, ENSG00000228201, BRD3OS, ENSG00000254607, MCC, EIF4A2, LINC00240, SNHG32, ARHGAP15, RNA5SP431, ALS2, APPBP2, BOLA3, NCKAP1L, PPHLN1, LCOR,
TM9SF4, WDR59, LOXL2-AS1, ENSG00000256594, TM7SF3, MADD, PHRF1, ENSG00000258658, MYH9-DT, RHOQ, RPL7AP39, SIN3A, CBY2, PLAC8, POU2F1, CROCCP3, KLF11, ENSG00000260404, LILRB1, CD244, LRRC4, TSEN54, DPCD, PQBP1, TAB1,
SS18, CDRT15P3, ENSG00000231207, TADA3, RSL1D1, RRP9, IL10RB, ABHD6, ARHGAP30, SPTY2D1, ENSG00000214900, GRSF1, FAM174C, DPF3, AL160286.3, CAMK4, DHRS7B, AC023510.1, HGSNAT, AL031665.2, ETV1, DELE1, AP000781.1, TRIQK, RNU1-19P,
ASIC1, LCORL, NPRL3, ZNF593, HNRNPM, METTL5, GET4, BCL2L1-AS1, PBX1, NDRG1, WBP2, LINC00158, FANCE, TMEM30A-DT, SNORD51, MAP7D1, DUSP5, TNFRSF17, SNORA57, ZBTB11, CEP112, PCNX1, DRG2, ARL6IP1, MIR7845,
ENSG00000224505, ZFAT, SCNN1G, RNA5SP283, OGT, CERCAM, AL121845.4, FAM107B, SLC60A1, TYSND1, AC072062.1, AC007834.1, ATXN2-AS, AC008940.1, WDR18, RNU6-107P, ENSG00000228322, CCSER2, S100A2, CCT4, EEF1D, RNU6-743P, PSMB10, HCFC1R1, TNFSF8,
COG3, GTF2H4, NKTR, DALRD3, MED17, PTGR3, MKRN2OS, GNGT2, DNAJB2, BTF3L4, ENSG00000242180, CARD19, ENSG00000240463, AC008667.4, LOC100419318, ZNF672, RAG1, ATXN2L, GLB1, NDUFS3, MIR4519, AC074029.3, NT5C3A, AF230666.1, GPX1,
PFKFB4, C12orf74, ABHD13, PFAS, PTTG1IP, ENSG00000251161, LINC02168, ABHD5, LINC02274, ENSG00000215464, LRRC28, AC091965.4, GRAMD1C, SKIL, SZT2, MYO1G, RPS28, COQ7-DT, MTCO3P47, ZNF689, CREM, KCNN3, TGFBR1, AF127936.1, RHOT1,
LY75-CD302, CDC37, AC002310.2, LOC105375861, MIR196A1, SAMD3, CHCHD7, ALKBH3-AS1, RCOR1, USP24, LARGE1, AC027045.2, AC015819.2, AC022726.1, SCARF1, HSPA5-DT, TAF4, ADGRG1, PANK3, ENSG00000251550, KANSL2, PRDM2, PIEZO1, MIR191, TIPE1,
AC055811.1, ENSG00000254893, IDUA, ENSG00000228393, BRIX1, SUMF2, ENSG00000273047, TOP3B, ZNF547, YTHDF2, CSDE1, YY1AP1, SAP30-DT, DNAI3, ENSG00000275406, STYX, ENSG00000246560, LARP1B, FDXACB1, IGHV3-63, AL365181.4, MTNAP1, RPL37A-DT, CALD1, SAMD4B,
ABCC1, ABCG1, CYB5D2, HJURP, ERN1, ENSG00000224086, DNAH17, ENSG00000261471, COPB2, SMARCD1, KRTCAP2, RNU1-78P, MTFR1, OBI1, RUFY4, LGMN, CTDSP2, AC026803.2, FAM168B, LIMK1, SKP1, ENSG00000244153, ENSG00000262879, CPNE3, SNORA70G,
ENSG00000258230, MEF2C, ARHGAP18, C1QL4, ZNF890P, ENSG00000272762, ENSG00000228350, SRP19, GNPTAB, BZW2, RHOF, ALG5, C22orf46P, CASP1, SLC3A2, DHX30, PADI4, ANKRD13B, ENSG00000259467, ENSG00000273345, METTL8, HIKESHI, REPS1, ZNF662, COQ7,
CD164, MIX23, ENSG00000259641, FAM86B3P, ERAP2, ARAP1, NDUFV1-DT, ENSG00000223797, DYNC1I2, AP001180.2, ZKSCAN8, LSG1, PSMC3P1, ARID1A, TNFRSF21, XTBD1, MTCH2P2, PHB1, LCA5L, DPH6, RPL5P24, DAB2IP, HES4, TMEM268, ADGRB3,
RNA5SP456, ENSG00000224032, CSH2, DIAPH3-AS1, RNU6-1073P, ENSG00000279430, ADAP2, PLCL2, POU2AF1, SUPT4H1, ENSG00000258017, PSMD14-DT, ACRBP, LCP1, NIBAN3, STARD4, ARAP2, NUP43, NT5E, AC068643.1, HERPUD1, ARID1B, GDI2, LINC01392, TMEM237,
CCNE2, LOC102724087, ENSG00000260479, LIMCH1, ANKRD13C, ENSG00000260342, CCDC22, VCF1, ATXN3, APTX, SRPX2, MAPKAPK3, MFSD12, LIMK2, SIAH2, ASPHD2, SLPI, UNC5CL, ENSG00000257336, AC117473.1, LOC101927143, POLR1C, MAP2K3, CD38, FGFBP2,
SPRYD4, RBM18, FAM227A, MPC2, DCLRE1A, ENSG00000188185, ETV5, FAM161B, CUEDC1, FARS2, CUL1, PALD1, PRDX5, SOX6, AC000123.1, MOSPD3, XYLB, USP42, BEST3, PDIA2, SSPN-AS1, GRIK4, LOC101929270, ENSG00000250488, CCDC86,
ALG1L10P, MYOM1, C1QTNF1, RINT1, AL157937.1, CAV1, AC073842.1, UBE2V1, ASH1L, SLC2A13, EFCAB13, ENSG00000262583, ITGB8, ENSG00000229862, POLR1HASP, RPL9P24, DDX11L5, ING3, RUVBL1-AS1, ZNF616, LOC102723971, ENSG00000258982, AC090826.2, ARHGEF2, ENSG00000259054
